PFOCR Pathways 2023
Organism: Homo sapiens
Source: Enrichr
Each entry lists genes read from a pathway figure of a published paper.

PMC6946658 F1: SMS-PS, SMOX, AMD1, AMD1P2, SMS, SLC3A2, PAOX
PMC6980436 F1: MYD88, MAK, TLR9, HMGB1, TLR4, ICAM1
PMC7075706 F4: IL1A, IL1RN, IL1B, IL6, MAK, NLRP3, CARD8, MTOR
PMC2769199 F8: TLR2, MYD88, MAL, IRF3, TLR4, TLR3
PMC5709727 F7: RELA, LTBR, TRAF3, TRAF2, RELB
PMC4191248 F3: OS9, EP300, AMT, VHL, SAT1, SAT2
PMC2443854 F1: SMAD3, SMAD2, SMAD4, GDF1, FOXH1, NODAL
PMC8035741 F5: BAX, ATM, PDCD4, POP1, BNIP1, HIF1A
PMC6560007 F1: AGO2, DROSHA, AGO1, DGCR8, CCR4
PMC7182966 F3: SRC, PIGP, MAK, VEGFC, RAC1, VEGFA, CDC42
PMC6975965 F4: ERBB2, ERBB3, PDK1, MTOR, EGFR
PMC7892237 F3: PLP2, TFEB, BNIP3, TSC2, TSC1, MTOR, PML
PMC7973006 F1: TIPARP, ARNT, AHRR, CYP1A1, AHR, CYP1B1
PMC7425726 F9: ZEB1, SP1, SP3, VIM, FN1, FGF2
PMC6925522 F2: RCAN1, TRAF6, LRRK2, NLRC4, TNF, NAIP, TLR4, NAIP2
PMC6640082 F1: FECH, HMBS, UROD, UROS, CPOX, PPOX
PMC7577509 F1: PIK3CA, MAP2K1, ERBB2, MET, BRAF
PMC6994936 F8: FGF9, SRY, SOX9, WNT4, FGFR2
PMC6945783 F1: PFKFB3, LDHA, PDK1, HK1, HK2, GCK
PMC7109575 F1: MMP7, GSK3B, APC, FAS, AXIN2
PMC7880438 F8: MAVS, TBK1, NBR1, IRF3, RNF5
PMC7781229 F1: CDK6, CDK4, SUV39H1, ATM, ATR, PML
PMC7780046 F1: PRMT5, PTEN, HIF1A, NLK, NDRG2
PMC7426447 F4: LAMP1, HTT, ATG7, MTOR, ATG5
PMC6592229 F1: RAD51, EXO1, XRCC4, BRCA1, BRCA2
PMC2858431 F1: RHEB, PTEN, TSC2, TSC1, MTOR
PMC1763171 F2: PC, APC, PCX, PLG, TFPI, CS
PMC8025348 F2: EGR1, CDH1, MAK, TNF, TIGIT, TLR4
PMC7382779 F4: PFKL, TPI1, ENO1B, ASTE1, PGK1, ENO1
PMC6921378 F5: APCS, CD4, APC, ATF6, NIT2, ATF4
PMC8013702 F3: TLR2, CXCL10, IL6, MX1, ISG15, OASL, GAS6
PMC7801281 F3: GLUD1, CARS1, GPX4, LOX, LPCAT3, ACSL4, CS, ACSF2
PMC7952883 F3: ABCB1, ABCB1A, ARG1, KRAS, MTOR, PKD2, ABCC1, ABCG2
PMC6437685 F2: STAT1, TBK1, STAT2, IRF3, IRF9
PMC7934645 F1: ZEB1, BMP4, SP1, ZEB2, MAZ, FOXF2, SMAD1, PTEN
PMC7198026 F2: MKKS, SRC, STAT3, MYC, BCL2, CDC25A, PIM1
PMC7911109 F1: TG, ATF6, CD36, ATF4, SOD2
PMC6925247 F7: TIPRL, NBR1, ATG7, EIF2A, ATF4
PMC6984455 F1: BCL2L13, PRKN, ATG16L1, BNIP3L, BNIP3, FKBP8
PMC7037748 F1: BCL9, APC, LRP6, LRP5, GSKIP
